Organism: Homo sapiens
Source: Alliance of Genome Resources disease annotations
Evidence codes: IAGP association of genotype and phenotype; IEA electronic annotation

Associated genes (3):
- CLCN3 (Cl-/H+ antiporter 3): implicated via orthology, IEA based on ClC-c (Dme)
- CLCN5 (Cl-/H+ antiporter 5): implicated via orthology, IEA based on ClC-c (Dme) | implicated, IAGP
- CLCN4 (Cl-/H+ antiporter 4): implicated via orthology, IEA based on ClC-c (Dme)

Disease: low molecular weight proteinuria with hypercalciuric nephrocalcinosis
A Dent disease characterized by elevated levels of low molecular weight proteins in the urine, hypercalciuria, and nephrocalcinosis that has material basis in hemizygous or homozygous mutation in the CLCN5 gene on chromosome Xp11.22.
Identifier: DOID:0111815
Synonyms: low molecular weight proteinuria with hypercalciuria and nephrocalcinosis
Parent terms: is a Dent disease; is a nephrocalcinosis; is a Hypercalciuria
